microRNA family: miR-875-5p
Species: Mus musculus
Database: TargetScan Mouse
Method: predicted from conserved seed matches in 3' UTRs; 8mer sites are usually the strongest, then 7mer-m8 and 7mer-A1

Predicted targets whose best site is 7mer-1a (24):
- Nedd4l (neural precursor cell expressed, developmentally down-regulated gene 4-like)
- Surf4 (surfeit gene 4)
- Psmd11 (proteasome (prosome, macropain) 26S subunit, non-ATPase, 11)
- Grid1 (glutamate receptor, ionotropic, delta 1)
- Slc45a4 (solute carrier family 45, member 4)
- Usp31 (ubiquitin specific peptidase 31)
- Prox2 (prospero homeobox 2)
- Mtf2 (metal response element binding transcription factor 2)
- Rgmb (repulsive guidance molecule family member B)
- Ptchd4 (patched domain containing 4)
- Ddx17 (DEAD box helicase 17)
- Erbb4 (erb-b2 receptor tyrosine kinase 4)
- Hdac4 (histone deacetylase 4)
- Cecr2 (CECR2, histone acetyl-lysine reader)
- BC005537 (cDNA sequence BC005537)
- Susd6 (sushi domain containing 6)
- Vkorc1l1 (vitamin K epoxide reductase complex, subunit 1-like 1)
- Snx11 (sorting nexin 11)
- Gpcpd1 (glycerophosphocholine phosphodiesterase 1)
- Hnrnpa3 (heterogeneous nuclear ribonucleoprotein A3)
- Tent4a (terminal nucleotidyltransferase 4A)
- Pacsin1 (protein kinase C and casein kinase substrate in neurons 1)
- Fgd6 (FYVE, RhoGEF and PH domain containing 6)
- Zfand5 (zinc finger, AN1-type domain 5)

Predicted targets whose best site is 7mer-m8 (48):
Zfp652, Rev1, Map3k2, Ccny, Vamp1, Gnpnat1, Iqsec3, Phf20, Ldlrad4, Ddx50, Uqcc1, Cnot6l, Gria3, Clcn3, Styx, Gabbr2, Zfp276, Ppp4r4, Runx1t1, Ormdl1, Pde4d, Ifnar1, Itgb1bp1, Rab9b, Epm2aip1,
Pdk3, Rnf139, Dgkh, B3gat2, Brwd3, Mylip, Zmiz1, Mob2, Appbp2, Ero1a, Satb2, Tmem131, Zfta, Usf2, Ltap1, Itprid2, Ttc19, Elavl4, Itgbl1, Zbtb20, Dimt1, Luc7l3, Zswim6

Predicted targets whose best site is 8mer (29):
- Bcl7a (B cell CLL/lymphoma 7A)
- Casd1 (CAS1 domain containing 1)
- Eda (ectodysplasin-A)
- Eya1 (EYA transcriptional coactivator and phosphatase 1)
- Foxf1 (forkhead box F1)
- Kif26b (kinesin family member 26B)
- Med7 (mediator complex subunit 7)
- Metap2 (methionine aminopeptidase 2)
- Mypop (Myb-related transcription factor, partner of profilin)
- Ncoa2 (nuclear receptor coactivator 2)
- Negr1 (neuronal growth regulator 1)
- Nufip2 (nuclear FMR1 interacting protein 2)
- Onecut2 (one cut domain, family member 2)
- Orc4 (origin recognition complex, subunit 4)
- Ppil3 (peptidylprolyl isomerase (cyclophilin)-like 3)
- Ppm1e (protein phosphatase 1E (PP2C domain containing))
- Rasa1 (RAS p21 protein activator 1)
- Rc3h1 (RING CCCH (C3H) domains 1)
- Rfc1 (replication factor C (activator 1) 1)
- Rreb1 (ras responsive element binding protein 1)
- Serpinb8 (serine (or cysteine) peptidase inhibitor, clade B, member 8)
- Shox2 (SHOX homeobox 2)
- Stag2 (STAG2 cohesin complex component)
- Tenm1 (teneurin transmembrane protein 1)
- Tob2 (transducer of ERBB2, 2)
- Wdr45b (WD repeat domain 45B)
- Wnk3 (WNK lysine deficient protein kinase 3)
- Zfhx3 (zinc finger homeobox 3)
- Zfp239 (zinc finger protein 239)
